Organism: Rattus norvegicus
Source: Gene Ontology annotations
Aspect: molecular function
Evidence codes: EXP inferred from experiment; IBA biological aspect of ancestor; IDA direct assay; IEA electronic annotation; ISO sequence orthology; ISS sequence or structural similarity

Genes annotated directly (3):
- Pdha1: contributes to, IDA PMID:19081061; ISS; ISO | enables, IDA PMID:7487891; IEA; ISS; IBA; 1 more
- Pdha2: enables, IDA PMID:7487891; EXP PMID:9787790; IEA; IBA; 1 more
- Pdhb: contributes to, ISS; ISO | enables, IDA PMID:7487891; IEA; ISS; IBA

GO term: pyruvate dehydrogenase (acetyl-transferring) activity
Catalysis of the reaction: N(6)-[(R)-lipoyl]-L-lysyl-[protein] + pyruvate + H+ = N(6)-[(R)-S(8)-acetyldihydrolipoyl]-L-lysyl-[protein] + CO2.
Identifier: GO:0004739
Synonyms: pyruvate dehydrogenase (lipoamide) activity
Parent terms: is a oxidoreductase activity, acting on the aldehyde or oxo group of donors, disulfide as acceptor
